# SLPI

Organism: Homo sapiens
Source: Harmonizome dataset Pathway Commons Protein-Protein Interactions
Set type: interacting protein
Association: protein-protein associations from low-throughput or high-throughput protein-protein interaction data
Measurement: association by data aggregation

secretory leukocyte peptidase inhibitor. This gene encodes a secreted inhibitor which protects epithelial tissues from serine proteases. It is found in various secretions including seminal plasma, cervical mucus, and bronchial secretions, and has affinity for trypsin, leukocyte elastase, and cathepsin G. Its inhibitory effect contributes to the immune response by protecting epithelial surfaces from attack by endogenous proteolytic enzymes. This antimicrobial protein has antibacterial, antifungal and antiviral activity. [provided by RefSeq, Nov 2014] (NCBI Entrez Gene Database, 6590)

Genes (11):
KLK3, HNF4A, NFKBIB, PRSS2, CTSS, PLSCR1, ELANE, E2F1, CTSB, HNF1A, GRN

Link: http://www.ncbi.nlm.nih.gov/gene/6590
